Organism: Danio rerio
Source: FishEnrichr library KEGG 2019
Set type: genes taking part in a curated pathway

Genes (22):
exo1 lig1 mlh1 mlh3 msh2 msh3 msh6 pcna pms2 pold1 pold2 pold3 pold4 rfc1 rfc2 rfc3 rfc4 rfc5 rpa1 rpa2 rpa3 ssbp1

Set: Mismatch repair
